# JEKO1 (part 1 of 2)

Organism: Homo sapiens
Source: Harmonizome dataset CCLE Cell Line Gene CNV Profiles
Set type: cell line
Association: gene-cell line associations by copy number variation of gene across cell lines
Measurement: copy number variation by microarray

High copy number (917):
SMAD1 CLDN23 MFHAS1 PRAG1 HTR3B FAM86B2 MIR3926-1 MIR3926-2 LOC729732 C4orf33 CPNE5 RAB44 C6orf89 PPIL1 LONRF1 LOC340357 DLC1 FAM86B3P COBLL1 ARHGEF38-IT1 PPA2 TMPRSS5 CLDN25 ZW10 USP28
TET2 LINC01091 GIMD1 AIMP1 TBCK PIM1 PI16 CMTR1 MTCH1 TBC1D22B CCDC167 MIR4462 MDGA1 FGD2 TIMM8B TEX12 IL18 PTS PLET1 BCO2 SDHD ANKRD50 IL2 ADAD1 PLK4
HSPA4L SLC25A31 PAPSS1 SEC24B-AS1 SGMS2 CFI PLA2G12A GAR1 CASP6 RRH LRIT3 MCUB LEF1-AS1 CYP2U1 HADH INTU LEF1 PRDM5 TNIP3 MYOZ2 MIR4276 HMGB2 CEP44 HPGD HAND2
SCRG1 HAND2-AS1 SAP30 FBXO8 GALNT7 NPNT INTS12 GSTCD ARHGEF38 SYNPO2 TRAM1L1 SPRY1 FGF2 NUDT6 SNHG8 SNORA24 DKK2 PRSS12 DRD2 MIR4301 ANKK1 TTC12 NCAM1-AS1 PGRMC2 ABHD18
TMEM217 RNF8 LARP1B DLAT C11orf52 NKAPD1 HSPB2-C11orf52 HSPB2 PIH1D2 DIXDC1 CRYAB LINC00410 FAM74A4 PCDH18 CETN4P BBS12 IL21 METTL14 CEP170P1 BLTP1 PITX2 ENPEP ARSJ FGB FGG
FGA LRAT RBM46 DCHS2 SEC24D LINC00379 MIR20A MIR19B1 MIR17HG MIR18A MIR92A1 MIR17 MIR19A ANXA2P1 MND1 TRIM2 FHDC1 PP12613 ANXA5 SMIM43 EXOSC9 CCNA2 BBS7 TRPC3 SFRP2
RNF175 TLR2 TMEM131L GALNTL6 EGF ELOVL6 SEC24B OSTC ETNPPL RPL34 COL25A1 ADAM29 NDNF LINC01061 ARLN MAD2L1 USP53 FABP2 MIR1973 TIGD4 ARFIP1 TMEM154 MIR3140 LOC645513 GLRA3
GPC5 FAM90A10 FAM90A7 RBM33 FAT4 MIR2054 PCDH10 SPAG11A POU4F2 GATB C4orf51 MMAA LSM6 LINC01095 ZNF827 SLC10A7 MAB21L2 MFSD8 FAT1 TLR3 NCAM1 PDE4D SCOC-AS1 CLGN SCOC
RAB33B SETD7 TBC1D9 ZC3H12C RDX MGST2 PLRG1 FLJ38576 MAP9 NPY2R ASIC5 TDO2 GUCY1B1 MIR1243 DEFB4B DUX4L7 PABPC4L DEFB4A TLL1 SLC7A11 LINC00499 LOC100506122 MIR4453 MIR4453HG RPL34-DT
ZFAND3 JADE1 SPATA4 SPCS3 TXLNG NOCT PDE5A SPOCK3 GUCY1A1 ABCE1 ANAPC10 OTUD4 TTC29 MIR548T UGT8 MIR577 NDST4 LINC00290 FBXW7 CCDC110 CFAP96 PDLIM3 ANKRD37 UFSP2 LRP2BP
ELMOD2 UCP1 TGFBR1 LOC100506990 MGARP NDUFC1 SEC61B ALG2 NAA15 MTNR1A COL15A1 F11 KLKB1 CYP4V2 ATP6V1G1 PRSS48 FHIP1A WHRN AGA NEIL3 NTNG1 ANP32B TMEM268 F11-AS1 AADAT
MFAP3L LINC00616 CTSO LOC100506085 SLC7A11-AS1 HSP90AA6P ASB5 ELF2 DEFB109A KCNK5 KCNK16 KCNK17 SAYSD1 GALNT12 S100G ANKS6 MIR548AX CTPS2 WDR17 SPMIP2 STAT6 FNIP2 MIR3688-2 MIR3688-1 RAPGEF2
TRIM32 SLC16A7 LOC731424 MIR3945 ACSL1 SLED1 LOC728175 SMARCA5 GUSBP5 EDNRA FREM3 STOX2 ANK2 TMEM184C RNU6-33P RNU6-34P FAM218A TMEM192 TRIM60 TRIM61 GK3 MSMO1 MIR578 SMIM31 NDST3
MAML3 LINC01093 HELT CAMK2D IL15 GYPB NOAZFP RNF150 CFAP97 SLC25A4 SNORD73A SH3D19 AKNA TRMO HEMGN AMBP KIF12 MIR455 TDRD7 TMOD1 ZNF618 FOXE1 XPA NCBP1 TRIM14
NANS LOC286359 LOC100505478 COXFA4L2 SHMT2 R3HDM2 STAC3 MIR4799 FRG2B KIF6 POLE3 ALAD HDHD3 CENPU CASP3 BSPRY DAAM2 MOCS1 RGS3 C9orf43 BTBD9 TNFSF8 LRFN2 NEMP1 NAB2
ADCY10P1 LINC00951 UNC5CL NFYA TREML1 OARD1 TSPO2 APOBEC2 TDRG1 RNASEH2B DNAH8 LOC100131047 GLP1R GLO1 GASK1B GYPE SYAP1 LOC340017 VEGFC RNF20 PPP3R2 GUCY1B2 APELA ETFDH C4orf46
PPID TMEM144 SORBS2 SLC31A2 FKBP15 USP38 TRMT9B HHIP-AS1 HHIP TMEM38B DCLK2 AFG2A MGC45800 TKTL2 NPY5R NPY1R TMA16 NUTM2G VAV3 TRAPPC11 CLDN24 CLDN22 RWDD4 LOC389247 ING2
CDKN2AIP RNF183 PRPF4 CTSV SLC71A3P WDR31 GAS2L1P2 LOC339975 GPC5-AS1 ORM2 QRFPR TNFSF15 NEK1 C9orf152 SNX25 TMEFF1 CAVIN4 PALM2AKAP2 RPS3A MIR1305 ASTN2-AS1 TNC LINC00474 BRINP1 CCDC180
TSTD2 TBC1D2 MIR1228 LRP1 NXPH4 COL27A1 SCLT1 PRMT9 CORO2A MSANTD3 IRF2 RABEPK PPP6C SCAI CIBAR1P2 WWC2-AS2 STX17 STX17-AS1 MSANTD3-TMEFF1 TREML2 TREM2 TREML5P TREML3P TREM1 TREML4
ERP44 TENM3 TLR4 ARHGAP11B PGAP4 GRIN3A ZNF189 BAAT ALDOB MRPL50 TEX10 GRIA2 DELEC1 SNORA70C SMC2 ZNF510 ABITRAM MIR32 CTNNAL1 FKTN TAL2 ACTL7B ACTL7A CDC26 SLC31A1
ELP1 MIR181A2 MIR181B2 MIR181A2HG ENPP6 ZNF462 WWC2 ANP32CP KLHL2 DCTD PBX3 NAF1 CPE SPRN LOC441454 ZNF705B FAM149A LMX1B LOC100499484 SUGT1P4-STRA6LP-CCDC180 GOLGA1 OLFML2A CLCN3 HPF1 HABP4
PALLD PTPN3 RAD23B KLF4 GYPA TRIML2 ZFP42 TRIML1 LOC441455 PRXL2C ZFP37 ARHGAP10 LOC100132781 ZNF782 LOC100129034 PSMB7 GABBR2 NR5A1 ADGRD2 CYLC2 PLPPR1 TXN NR6A1 GPM6A OR1L4
OR1B1 OR1L3 OR1Q1 PTGS1 OR1L1 OR1J1 OR1N1 OR1L8 OR1N2 OR1J4 OR1J2 MRRF TMEM245 FRRS1L RXFP1 GLRB OR13C4 EPB41L4B OR13D1 OR13C8 OR13C3 OR13F1 LOC286367 OR13C9 NIPSNAP3A
NIPSNAP3B GGTA1P PAPPA MAPKAP1 NEK6 FRG1 ZBTB34 ANXA10 NRON MVB12B DDX60L ZBTB43 LINC01501 DIRAS2 MIR4290 LOC286370 ARPC5L RPL35 FSD1L WDR38 C12orf56 SH3RF1 CBR4 SNORA84 MIR3651
ZNF367 LINC00475 LOC158434 LOC100128076 CDC14B HSD17B3 IARS1 SLC35D2 SPTLC1 UNQ6494 LHX2 C5 GADD45G MIR147A HSPA5 LHX6 RBM18 DAB2IP SLC46A2 INPP4B MIR4478 SNORD59B SNORD59A ATP5F1B BAZ2A
OR1K1 OR5C1 OR1L6 MIR601 CRB2 TXNDC8 HSP90AA4P MORN5 NR4A3 NOL8 OMD DDX60 NFIL3 LOC100129316 MIR3910-2 MIR3910-1 AUH LINC00092 LIN52 LOC158435 XPOT INVS CNTRL FBXW2 LOC100288842
PSMD5 RDH16 SDR9C7 CUTALP PHF19 TRAF1 MIR4670 MEGF9 CDK5RAP2 TTLL11 GRPR SNORD90 PDCL RC3H2 ZBTB26 ZBTB6 MIR600 MIR600HG STRBP GPR21 RABGAP1 NACA PTGES3 HSD17B6 FAM225A
FAM225B NDUFA8 INIP GAPVD1 HSDL2 INHBC MARCHF1 KIAA1958 LINC02389 ABCA1 SNX30 ERCC6L2-AS1 LOC100507346 LOC100128361 BICD2 ANKRD19P IPPK FRG2 REPS2 PRIM1 LPAR1 ARHGAP9 MARS1 DDIT3 FRMPD2B
ATP23 MUSK INHBE GLI1 ROR2 RALGPS1 ASPN OGN SUSD1 LEMD3 MIR2278 TBC1D30 TBK1 MIR548C MIR548Z SVEP1 MIR24-1 MIR27B MIR3074 MIR23B ERCC6L2 ACKR5 ZBTB39 MYO1A TAC3
GAB1 OR13C5 ZNF484 FGD3 NINJ1 SUSD3 CARD19 WNK2 GNG10 MIR4291 FBP1 FBP2 DNAJC25 DNAJC25-GNG10 WDR75 OR2K2 PDGFC MIR4668 DENND1A MBD6 LOC100506844 LRRC37A5P SPRNP1 SYCE1 GNS
LOC100129138 LOC283214 FAM120AOS FAM120A2P SCART1 ECM2 FANCC NUTM2F MSRB3 SHOC1 ZNF169 BARX1 PTPDC1 DCTN2 OR13C2 RBBP7 UGCG CYP2E1 ZNF483 ARRB1 MIR326 FAM120A RASSF3 WNT11 PTBP3
MTG1 SERPINH1 MOGAT2 MAP6 MIRLET7F1 MIRLET7D MIRLET7A1 LINC02603 ECPAS PTGR1 ZNF883 WIF1 LOC100132077 GDPD5 LRATD2 FSTL5 AOPEP PHF2 SNORD15B RPS3 KLHL35 SNORD15A CTDSP2 MIR26A2 THSD7B
UVRAG DGAT2 SLC71A2 FAM66A LRIG3 KIF5A FDXACB1 CFAP68 TSFM AVIL FDX1 LINC01060 PRIMPOL PIP4K2C CYP27B1 METTL1 EEF1AKMT3 ARHGAP20 UBE2MP1 DTX3 SLC26A10P B4GALNT1 ARHGEF25 OS9 MIR34C
MIR34B LINC01098 BTG4 MARCHF9 TSPAN31 CDK4 POU2AF2 SGSM3 CENPP SLC44A1 PRMT6 AGAP2 AGAP2-AS1 LOC100132078 ALG9 LAYN HOATZ PPP2R1B RNA5SP411 POU2AF1 MIR4491 PCAT1 SACK1F LRBA LOC100130899
SIK2 MIR33A LINC00942 FBXL14 MCHR1 ADSL GRAP2 LINC02167 LYRM1 CHADL TNRC6B MIR4766 ST13 SYK MIR1281 POU2AF3 DNAJB7 RBX1 PHF5A TOB2 THUMPD1 COLCA1 XYLT1 DNAH3 HERC2P2
CCDC134 EP300 POLR3H L3MBTL2 ACO2 PCDHA10 DCUN1D3 XPNPEP3 CSDC2 PMM1 TEF ORM1 RAD52 MRTFA C22orf46P RANGAP1 LOC81691 NR3C2 ERI2 ACSM3 SLC25A17 SNU13 DESI1 XRCC6 UMOD
GP2 CARD18 SREBF2 CASP4 CASP1 CARD16 CARD17P PDILT C11orf87 CCDC7 ACSM1 MEI1 POGLUT3 ZC3H7B AASDHPPT KBTBD3 DDX10

Low copy number (2345):
ZNF841, PIAS4, NLRP5, LRRC69, PRSS35, FGF14-AS2, KRT83, FGF14-IT1, LINC00862, MET, SLC6A10P, TP53AIP1, GFUS, TNS2, LOC100134317, LINC00665, SLC25A35, ARHGEF15, RANGRF, MFSD6L, RNF222, SPDYE4, RPL26, CCDC42, LOC100128288,
KRABD2, VAMP2, TMEM107, BORCS6, MIR4521, NDEL1, CFAP52, MYH10, ELAC2, MGC12916, CDRT15P1, CDRT15, COX10, MIR4435-2HG, PFAS, AURKB, ANO4, MEIS3P1, TBC1D26, CDRT15P2, MIR4731, ZSWIM7, ADORA2B, CDRT4, SLA,
TG, LOC284395, MIR1205, FGF14, OPN1LW, LRGUK, SRL, SP140, KRT84, SP110, BCL2L11, PLD6, COPS3, MED9, RASD1, PIK3R6, CNTROB, PIK3R5, TRAPPC1, KCNAB3, SCARNA21, CHD3, LOC284023, HES7, ALOX12B,
MIR4314, PER1, TMEM88, KDM6B, NAA38, CYB5D1, GUCY2D, ALOXE3, COX10-DT, CDRT7, LINC00670, MYOCD, DNAJA3, HMOX2, CORO7, VASN, NAGPA-AS1, NAGPA, ALG1, EEF2KMT, SEC14L5, C16orf89, MIR1288, SNORD65, UBB,
TRPV2, SNORD49B, SNORD49A, CENPV, ZNF624, ZNF287, PIGL, SNHG29, NCOR1, LINC00324, CTC1, FAM106C, DYRK2, CCDC144A, FGFR1, TTC19, TVP23C, TEX28, OPN1MW, MAPT, SP100, GLRA2, OPN1MW2, KANK4, SP140L,
ACOXL, FLCN, MPRIP, COL28A1, ALOX15B, GLP2R, TP53TG3D, LOC100507501, TFAP4, CORO7-PAM16, GLIS2, PAM16, DNAAF8, SMIM22, SEPTIN12, ZNF500, CDIP1, C16orf96, NMRAL1, ROGDI, UBN1, HAMP, USF2, LSR, LRRC75A,
LOC283335, KRT82, KRT76, KRT71, KRT2, KRT74, KRT73, KRT72, KRT3, KRT1, KRT6C, KRT6A, KRT5, KRT6B, CAND1, PMP22, MIEF2, SMCR8, LLGL1, FLII, ALKBH5, EVPLL, SLC47A1, DHRS7C, HS3ST3B1,
TMEFF2, TBC1D28, KRT18, ZNF696, MAFA, ZFP41, GLI4, LYPD2, SLURP1, THEM6, MGRN1, UBALD1, NUDT16L1, ANKS3, CYP11B1, LY6E, CYP11B2, LY6S-AS1, LY6E-DT, LY6H, NRBP2, PUF60, MIR937, CCDC166, LINC02878,
MIR4664, SACK1H, ZNF707, MAPK15, SCRIB, SHARPIN, MAF1, CYC1, WDR97, GPAA1, FAM187B, FOXO3B, ZNF286B, FBXW10, SACK1G, TVP23B, MIR33B, ATPAF2, SREBF1, SMCR5, TOM1L2, DZIP1L, HPN, FXYD3, ZNF792,
SCN1B, FXYD7, FXYD1, LGI4, GRAMD1A, HPN-AS1, UCK2, KRT77, KRT79, KRT78, LYZ, MIR1279, YEATS4, LRRC10, CCT2, MIR3913-2, MIR3913-1, MED10, UBE2QL1, LINC01018, MIR661, EXOSC4, GRINA, PARP10, SPATC1,
OPLAH, RBFOX1, TEKT3, PEMT, ALDH3A2, SHMT1, TOP3A, SCGB1B2P, SCGB2B2, WTIP, MIR4260, STX8, DNAH2, B9D1, RNF112, MIR1180, MFAP4, MAPK7, EPN2-IT1, TOP1MT, GRHL2, GSDMD, NAPRT, MROH6, ARC,
PSCA, LOC100288181, LY6K, GML, ADGRB1, EPPK1, IQANK1, MROH1, SCX, HSF1, BOP1, DGAT1, HGH1, SLC52A2, CATSPERQ, FBXL6, SCRT1, MIR939, MIR1234, CPSF1, MIR5196, TRIM16L, DRG2, DRC3, LOC400685,
FXYD5, ZNF599, ZNF181, ZNF302, KCTD15, SLC5A10, EIF4B, KRT4, CPSF6, LOC100507250, SLC35E3, RAP1B, SNORA70G, OR9K2, OR6C3, KCNMB4, LINC02145, TENT4A, SRD5A1, CNOT2, BEST3, SLC39A4, PLEC, FBXW10B, PTPRB,
VPS28, MIR1207, NT5M, PDCD2L, UBA2, GPI, GARRE1, ZNF34, ZNF251, PPP1R16A, LRRC24, LRRC14, C8orf82, RECQL4, SLC33A2, GPT, FOXH1, KIFC2, EPN2-AS1, SPEF2, RHPN1, RHPN1-AS1, KRT16P3, TIGD5, GLYR1,
TAMALIN, ATG101, ACVR1B, KRT7, LINC00592, KRT81, GPR20, LINC01300, ADCK5, CD22, MYO15A, KRT17P5, FFAR1, PRPSAP2, GID4, LINC00904, ZNF30, MIR4278, SCGB2B3P, ZNF517, RPL8, CPM, NUP107, MDM2, MAP2K3,
LINC01020, IFNG, IL26, SAXO6, IL22, OR10A7, OR6C74, OR6C6, NSUN2, SLC47A2, AKAP10, PPIL2, CDRT15L2, CCDC144CP, PPL, FIGNL2, ANKRD33, ATP6V1C1, AZIN1, MIR548A3, CLUHP3, CALCOCO1, MIR196A2, HOXC13-AS, HOTAIR,
HOXC11, HOXC10, HOXC13, HOXC12, LAMC3, NPFF, TARBP2, AMHR2, PRR13, MAP3K12, PCBP2, SP7, SLC61A1, ITGB7, CSAD, ZNF740, RARG, IGFBP6, RCVRN, MIR1206, DHRS7B, TRPV1, CCDC144NL, SLC7A10, CEBPA,
CEBPA-DT, LRP3, CEBPG, PYCR3, NAA60, ZNF597, MIR4471, PABPC1, SNX31, PVT1, EEF1D, TRHR, NUDCD1, EBAG9, ENY2, NR4A1, KRT80, LINC02874, MIR516B1, MIR518A2, MIR517C, MIR522, MIR521-1, MIR519A1, MIR527,
MIR520H, MIR516A1, MIR518E, KRT86, MIR4749, PTOV1, POP1, MIR4751, ERICH5, DENND3, KRT8, ZNF16, TONSL, LOC100240734, LINC02381, MIR3198-2, RELN, LINC00051, TMEM70, ELOC, C8orf33, FLJ39080, MIR2052, TMEM74, MIR1204,
SLC5A7, ITGA5, ZNF385A, NFE2, COPZ1, GTSF1, MIR148B, GPR84, PTOV1-AS1, MIR1208, LINC00977, LOC284412, PIP4P2, TVP23C-CDRT4, WDR87, ZNF781, LOC644554, ZFP30, ZNF607, ZNF540, ZNF571-AS1, ZNF571, ZNF573, ZNF569, STAU2-AS1,
MIR5680, RRM2B, UBR5, KLF10, EPN2, LSM14A, SCN8A, AAAS, MYG1, PFDN5, ESPL1, AHSP, YBX3P1, ZNF843, COX6A2, PYDC1, PTPRR, ATF7, LOC100652999, ATP5MC2, HOXC9, HOXC8, HOXC6, HNRNPA1, CBX5,
USP43, LOC442132, DCSTAMP, SP1, ZNF527, U2AF1L4, PSENEN, IGFLR1, PROSER3, LIN37, ARHGAP33, PRODH2, HSPB6, HAUS5, RBM42, TMEM147, LOC100506469, GAPDHS, ATP4A, UPK1A, UPK1A-AS1, ETV2, ZBTB32, COX6B1, GPATCH1,
RHPN2, FAAP24, ZNF875, TBC1D17, MIR4750, KCNJ12, KCNJ18, RPL7, RDH10, LOC100130301, ADM5, CPT1C, MIR5088, PRMT1, BCL2L12, IRF3, ARHGAP44, ZNF706, NACA4P, SLEAR, YWHAZ, COX6C, ANKRD46, FBXO43, POLR2K,
SCAF1, RCN3, ASAP1-IT1, NOSIP, PRRG2, RRAS, PRR12, PKHD1L1, MIR520E, MIR519E, MIR515-1, MIR515-2, MIR523, MIR525, MIR520C, MIR520A, MIR521-2, MIR519D, MIR526A1, MIR524, MIR520F, MIR517A, MIR520B, MIR518C, MIR518B,
MIR518F, MIR526B, MIR1283-1, MIR519C, MIR518D, MIR518A1, MIR1283-2, MIR519B, MIR516B2, MIR526A2, MIR516A2, MTDH, MIR519A2, RPL30, SNORA72, RIDA, ESYT1, ZC3H10, RPL41, PA2G4, ABRA, SIGLEC16, TSLIG3C, SPRED3, RASGRP4,
GGN, PSMD8, SLC45A4, GDAP1, UBE2W, TMED10P1, ZNF252P-AS1, ZNF252P, IFNL1, IFNL2, MIR301B, MIR130B, ACP7, LOC100240735, MIR615, SMUG1, HOXC5, HOXC4, MIR4661, VSTM1, MIR1323, MIR498, MIR512-2, MIR512-1, SLC26A7,
ZNF286A, MIR4267, LY96, ZFHX4-AS1, MIR5681A, MIR5681B, MIR372, MIR373, MIR371B, MIR371A, ICE1, DPF1, FUZ, OR6C1, DCD, LACRT, MUCL1, GLYCAM1, NCKAP1L, PPP1R1A, PDE1B, TESPA1, NEUROD4, MED25, CCDC138,
OC90, MIR4265, SULT1C2, MIR4266, SH3RF3-AS1, TFPT, RAB3IP, ULK2, PTP4A3, SEPTIN10, SOWAHC, TNFRSF13B, OTUD6B, NECAB1, FBXO17, MRPS12, SARS2, ZNF793, ZNF570, FBXO27, PI15, TDRD12, NUDT19, SLC7A9, RGS9BP,
RNF19A, TMEM86B, ITGAD, ITGAX, PPP6R1, HSPBP1, BRSK1, ARHGAP39, DCAF13, BAALC-AS2, MIR3151, ARMC5, TGFB1I1, SLC5A2, PYCARD, TRIM72, CAPN12, MIR150, SNORD32A, SNORD34, SNORD33, RPL13A, RPS11, SNORD35A, SNORD35B,
FCGRT, ZFAT-AS1, NTN1, MIR30D, MIR30B, SOAT2, LRP12, KCNV1, ASAP1-IT2, HS3ST3A1, NPHS1, HCST, KMT2B, TYROBP, RMDN1, LAPTM4B, POLR2I, WDR62, LRFN3, ATP6V0D2, ZNF146, ZNF565, COX7A1, TBCB, LGALS9B,
RIPK2, CALB1, AKT1S1, NATD1, PRPF31, CNOT3, LENG1, ZNF383, FLT3LG, PDCD5, PIH1D1, ALDH16A1, ARHGEF3, TERF1, TSKS, AP2A1, TSEN34, GSDMC, ZC3H3, C8orf88, SPAG1, TARM1, PPP1R14A, SPINT2, LILRB1
